delayed limb development
Mus musculus, Mouse Genome Informatics, Mammalian Phenotype annotations of single-gene genotypes

late onset of the induction and/or differentiation of the limbs

Identifier: MP:0012531
Synonyms: retarded limb development
Parent terms: is a abnormal limb development

Genes whose perturbation gives this phenotype (7):
- Mbd4 (methyl-CpG binding domain protein 4): Mbd4/Ift122<tm1Abc>/Mbd4/Ift122<tm1Abc> PMID:19000668
- Megf8 (multiple EGF-like-domains 8): Megf8<tm1.1Ddg>/Megf8<tm1.1Ddg> PMID:24052814
- Brd7 (bromodomain containing 7): Brd7<tm2a(EUCOMM)Wtsi>/Brd7<tm2a(EUCOMM)Wtsi> PMID:27444544
- Casc3 (exon junction complex subunit): Casc3<Gt(RRU345)Byg>/Casc3<Gt(RRU345)Byg> PMID:27780844; Casc3<Gt(RRU345)Byg>/Casc3<tm1(KOMP)Vlcg> PMID:27780844
- Ift122 (intraflagellar transport 122): Mbd4/Ift122<tm1Abc>/Mbd4/Ift122<tm1Abc> PMID:19000668
- Por (cytochrome p450 oxidoreductase): Por<tm1Cbk>/Por<tm1Cbk> PMID:11742006
- Gcn1 (GCN1 activator of EIF2AK4): Gcn1<em2Itohk>/Gcn1<em2Itohk> PMID:32324833
